# FOXK2 (forkhead box K2) (part 2 of 2)

Organism: Homo sapiens
Source: GTRD 20.06
Method: at least one ChIP-seq meta-cluster of the factor in the promoter, -1000 to +100 bp from the transcription start site

Bound genes, continued:
GRB7 MSMP C3orf86P IGF1 OLMALINC GNS DNASE1L1 GPX4 UBE2G1 NGLY1 PAK1 FCF1 CDC50A NFX1 RAP2C RPN2 FAM86C2P DSTYK ALPL HDLBP VPS52 OTUD5 DIAPH1 ENSG00000215067 NFKBID
NUP43 TAGLN2 ENSG00000176700 CBFA2T2 SLC60A2-DT ASCC2 HTD2 RGPD2 CHPF CEPT1 MITD1 CHMP2A SCFD2 TAOK3 INTS6-AS1 ZNF827 HYPK CFAP54 ACAD8 EPB41 ENSG00000261832 NBPF12 Z99572.1 GMPPA DICER1
UTP25 AC073842.2 STX7 DENND3 THAP1 HKDC1 TRIM11 ENSG00000273184 PPP4R3B RPL8 UICLM ENSG00000256417 FOXH1 NDUFA3 RBM12 RMND5A TIMM17B AC012366.1 SEC14L1 POP4 TM4SF5 PCGF5 GALK2 STARD10 BCR
LOC105373418 CEBPB-AS1 DPAGT1 UBALD2 FMR1 MIR6821 SMCO4 ZNF252P PREX1 DDX27 VPS45 EVA1B TAF9B KLHL7 MIR4650-2 ARPC5L TRIM4 LINC01366 ERVV-2 DEK AF213884.3 SLC25A26 MIR191 ETFB RRM1
CDK11B PCYOX1L ENSG00000260101 NFATC2IP ENSG00000283108 RPS27AP4 GXYLT2 LINC01353 DNAJC27 ABHD16A RNASEH1-DT C21orf91 ZNF805 GDF15 MRPL47 GORAB MPHOSPH10 NUDC ARL6IP1 SERF2 NSUN5 STUB1 KLHDC2 CFAP221 RAB4A-AS1
RBM47 LOC100418723 AC005774.2 PSMB6 PPM1B ZFP36L2 HAPLN4 ZNF3 MORF4L1 LRRC28 POC5 LNCMB1 PPP1R11 CPSF4 WASF1 NFKBIE FOXL2 KCTD2 SLC4A2 INO80C USP32P1 AGPAT3 VTN CLASP1 CCDC159
GPHN CMC2 AC025287.2 CRACR2B RNASEK POLR1H ZXDB MIR3124 IRGQ ENSG00000279306 ENSG00000280233 BUD13-DT TMEM234 WDFY3-AS2 SLC16A5 LYPLA2 COPG1 COX5B SKP2 CCNP AC091212.1 STAG3L4 FSD1 CTDNEP1 CCDC28A
BRAF Z99774.1 ENSG00000176124 AC080013.5 ENSG00000269859 FHL3 MCTS2 ENSG00000242073 TAT-AS1 CDCA8 RNU5E-4P SLU7 SNRPD2 RAB2B CNKSR3 RALBP1 SMCR8 ENSG00000254692 USP54 MXD1 CA13 AC010976.1 EPB41L2 BBLN BUB3
ABTB1 NUP155 ATP9B GS1-204I12.4 LMAN2 EPHA2 CDC25C ABCB10 CGGBP1 LINC02762 RCOR3 RIOK3 OPN4 AC105935.1 AJUBA SYNCRIP SYT5 PARP2 DUSP10 DNAJA2-DT ARL5A MAGEA8 WDR44 DENND6A-DT EIF4B
GTF3C2 NOP58 SMG7-AS1 G6PC3 KLF1 SFXN5 RFX2 PLEKHM1 ZNF584 PTP4A2 ENSG00000257488 ATG16L1 ENSG00000233487 CDCA7L CALCOCO1 KCNK1 UBQLN2 CLK1 CITED2 UBE2F ZSCAN18 UQCRH HAUS8 ZBTB37 LINC01029
DTWD1 FOXK2 AC026803.2 DPY19L2P3 LOC101929609 APC2 ANKRD11 ENSG00000232504 ACTR6 LINC02733 PUM1 VRK3 SLC30A6 FAM21EP HLA-F-AS1 SF3B6 GIPC2 PHC1 MAP1A TMEM161B COXFA4L2 ZSCAN2 PHC2 MIR451B VIRMA-DT
SNORD84 CBLL1 LOC124904687 DRC9 CHD4 HEATR5B SPTSSA SCAI ROCK2 RELCH UGGT1 ENSG00000273345 WDR25 VPS18 NAXD ZNF785 ATP5MG PDXK LOC124900179 GMFB LINC01820 GPR137C SRRM1 RRAGC-DT SLC4A1AP
SEL1L3 SLX9 AL136361.1 TBC1D32 TRADD RAB1A BSG FNBP4 NR4A1 NBDY DDR1 ANKRD12 DNAJC27-AS1 ASAP3 GIPC1 RPL37 SORD2P PCDH12 STK11IP LOC105369167 OGG1 PTGS1 LINC01128 TOX4 SDSL
UBR5 BAG2 UFM1 RPTOR NAMPT-AS1 PIH1D1 LINC00933 RPS15A WDR81 RBM15B TTBK2 ANAPC13 RHPN2 GPS2 ENSG00000240667 ALKBH3 LSM10 CLCNKB DYNC2I1 CR1L AASDHPPT PINLYP ENSG00000253133 TAF1A-AS1 PACRGL
GDA GEMIN8 DUSP7 HBG2 H2BC18 FTO SSR3 MANBA MTERF4 ENSG00000261067 UTP15 SZRD1 FLCN RN7SL784P AP002478.2 ATP6V1G1 AFTPH SLC9A8 EPIC1 APOL4 GET3 CFAP77 NFKBIB LOC100652758 ZNF552
SLC35E2B GTF2F2 RPS2P37 FRMD4B NDUFC1 ZFP36L1 MIR5093 RERE HCFC1 SMG7 ENSG00000279152 ADAR YIPF3 NAGLU PRSS27 VCPIP1 ALKBH3-AS1 KCTD9 TXLNG ENSG00000259943 AC009093.2 SMIM12 RBM7 DCAF4 DDX10
ENSG00000259425 TTLL7 AL034548.1 RELB CDC42SE1 ODC1 RPL14 EXOSC5 RN7SL519P ENSG00000280340 WDR59 ATP11A FAM193B ZNF263 AC104984.1 CHD2 SETDB1 NRDC PGD PSMD10 ZNF17 VKORC1 NARS2 LINC01126 LINC00523
EPCIP-AS1 LAMTOR5-AS1 ENSG00000279590 ENSG00000272081 INAFM1 SEMA4A SSRP1 TRAPPC9 SBNO1-AS1 CCNT1 WDR18 GMCL1 PRXL2B EMC4 PDK4 CCNB3 ENSG00000280429 RIBC1 GLI1 MYL12B SMARCAL1 MED17 MAFG ZFP90 SELENOW
TACC1 MIR145 VPS51 MIR4754 CCNYL1 RBM33 RBM41 ENSG00000280161 PPP6R3 AL161756.1 AC083880.1 PATL1-DT AC005288.1 DRAM2 SDHC LAP3 TLL2 HMBOX1 ERBB2 CKAP2L NDUFV1-DT SPACA5 RINL LOC124902453 CAMTA1
ABCB9 N4BP2L1 LIN54 FAM107B ZFAND1 ENSG00000235035 VWA5A TEX10 EIF4E2 PPFIA3 LINC00355 PANX2 OS9 PRKD1 RNASEH2A MAP4K3 TRPC2 UBFD1 ACTB ATF3 LOC105373496 ENSG00000283411 KIAA2013 PAXBP1 ENSG00000220204
FBXL16 DGKG FBXL13 EAF1 ENSG00000263020 NRAV MACC1-OT1 EIF5A2 KNSTRN CNOT3 KIAA1143 ARHGEF1 CARD10 PDIK1L ENSG00000253603 AJ003147.2 TTYH1 TREX1 GNB4 PGAP3 BCAP29 LIFR ADAM11 AL031665.2 TMEM50A
UBXN10 GPAT4 MED11 CSAG1 SPTBN4 MAN2C1 JARID2-AS1 AP000347.2 AC091564.6 ENSG00000272894 FBXO24 ENSG00000267314 RITA1 GCNT3 COX18 IFT27 CDH15 HSPG2 MRPL3 SACM1L TAF15 CIP2A ZDHHC3 ANAPC10 KDM2B
ERCC2 DDX42 ENSG00000273432 ENSG00000244619 CUL5 PPP1R3D NEK2 TMT1B CYREN GSE1 EML3 MIR4276 HINFP RAD21 PLEKHM3 BMS1 EFL1 AIMP1 PSMC6 FERRY3 ENSG00000249650 LOC124903567 MORN4 APOO MBTD1
CCN1 RNF19B AC106798.1 HOXB9 NPRL3 SSR4 ZEB2 PRCP MAPKAPK5 TULP2 SORT1 LMNA ARPC1A LEF1 USP36 VIRMA ENSG00000248925 DEDD MRPL44 APEX1 DHX38 RRS1 ENSG00000275406 FBXO38 UBE2A
ARHGEF2 BRD7 AQP7 ENSG00000254829 DCAF12 AP001178.1 ENSG00000281501 ATP13A4 ENTPD3-AS1 NSUN6 ENSG00000249345 TXNDC5 BCL10 ENSG00000272562 SAFB2 AIM2 RBM17 ESYT1 WDR62 MAEA ZHX1-C8orf76 PLA2G6 FOXRED1 COX15 UNC93B1
REEP6 PRSS8 USP2 PSMC3 EIF1AD CDKL1 UTP3 CDR2 AHSP TNRC6C PTOV1-AS1 CHMP7 WAS AC231533.1 GUSBP1 PALB2 SNORD101 RHOA KLHDC9 TCP11L1 RBFOX2 HSPA1L MYO18B CAAP1 AP001432.1
TMEM231 CEP135 SIN3A SLC6A6 GSTO2 CRK URAHP HACD2 AC087752.3 CDK20 ENSG00000230530 RIPOR3 NDUFAB1 Z98752.4 YIF1A SPTY2D1 TAF10 SYCE2 AAR2 SNORD3J KIAA0586 MIMS1 AMPD2 UBE2V1 TMCO1
ATP1B2 EIF4A3 ATP7B DCP1B UBIAD1 ENSG00000279579 ENAH SUCO CNGA1 CALHM5 VPS13D PPP3CB-AS1 COX5A ENSG00000261242 FNTB GLRX5 METTL3 ENSG00000256591 TEFM ST8SIA6-AS1 RNF44 GLIPR1 IPO13 POLR3E RPSAP31
DCTN6 KANSL1 SCAMP5 EMC8 FAM156A ABHD4 ENSG00000257489 PRDM10-DT TBC1D19 NCAPH2 CREM LINC02985 MAP4K4 KLHL36 C12orf57 HDAC2 ENSG00000235790 CREBL2 SBNO1 TNFRSF10B EEF1AKMT1 RPS12 HSPD1 MRPL21 CDC23
EFCAB14-AS1 LLGL2 MRPS30-DT PSMD2 MRPS31 DNAJB6 NPTN CTDSP2 MIR550B2 KLHL24 VSTM2L ZNF596 MIS18BP1 PEPD CSF2RA LINC01347 TBL1XR1 GPR137 DDX59 ENSG00000264066 PPAN-P2RY11 SMIM20 DNMT1 CCT7 PAICS
RPS14 EDRF1 ENSG00000228667 CFAP210 SNX21 RPL27A AUNIP USF1 PGRMC2 OSGEP ENSG00000235042 ANK3 DOK2 PRRC2C ENSG00000257808 PDLIM1 CEP57 TICRR SMARCAD1 FNDC3A ZNF165 EDEM2 ATP13A2 TMEM161B-DT ASPHD1
KDM6A SPRY4 PIK3R3 HEXIM1 SYNGR3 LBHD1 LINC02864 LYRM7 THUMPD1 ENSG00000260927 MEGF8 ENSG00000196826 DFFA ENSG00000217801 ENSG00000276089 MDGA1 ENSG00000280987 NEU4 FAM43B MAN2A2 PCNP DMXL2 PIF1 SHF POLR1G
IQCH MEF2D ENSG00000258311 GTPBP1 LIN7A CFB SDHAF3 CIPC LPXN ANAPC5 SIDT2 TRIB1 RPL19 TTC1 BANP SPCS2 MOB1B PELI2 ING5 LOC101927793 RMND1 AIF1 RANBP6 CNOT11 WDHD1
RTRAF OTULIN EED TSLIG2 MIR3913-1 AL109811.4 RUMY1 ADAT1 DACT3 CHRNB4 RNPEPL1 ENSG00000279533 ENSG00000186301 DHX8 YIPF1 DNAJA2 SCGB1A1 RBM34 LEMD2 CDKN1C AC096992.2 TRA2A PMP22 RUMY2 PLSCR1
MED27 ENSG00000268230 SPRY3 UCA1 APOD CSTF1 STARD4 ENSG00000249333 SRGAP2C COPS7B SAP30 KYAT1 LOC101926907 PCSK6 TMEM63B EML2 ABLIM1 AVL9 RSRP1 SLC39A3 ANKS3 TMEM248 TAF3 PEMT AP000892.1
MBD6 PTBP3 SLC25A28 LINC01748 ENSG00000229931 ATRAID TWF1 ENSG00000258465 FBXL20 SLC9A1 PPTC7 SCAF8 AC093627.3 HILPDA ALDH4A1 TMEM43 FN1 ENSG00000225760 ZNF384 GNG4 RGS12 AC087190.2 MAT1A WDR13 CSNK2B
MIR933 RNF5 ZNF383 GTSF1L PDIA4 CRY1 ZYG11A MEA1 FDXR SYPL1P2 NUBP1 ENSG00000282024 DUT ENSG00000248884 CCDC42 AC025575.2 ENSG00000225506 EAPP ENSG00000233797 NDUFV2-AS1 KLHL18 BLOC1S1 MINDY2 PIN4 SLC5A6
AC074286.1 TUBA4A CAMK2D IGFLR1 CSTF3 COG3 RNU6-841P RBM15-AS1 ABHD8 BECN1 USP14 MAFA SNORA21 MKRN3 LINC01876 HUS1 LRRC4B NFE4 SCN1B NELFE TTC14-DT H4C4 TMPRSS4 PACSIN3 CCNB2
GZF1 MARCHF6 AC103563.2 FRMD6-AS1 CSPP1 PHLDB2 NUP153 ENSG00000275121 MAN1B1-DT KCNK5 TNRC6B SLC25A32 C19orf84 SIRT1 LCP1 LINC03011 PCMTD1 NME1 LINC01409 RPL23 DYNC2I2 BCL2L2-PABPN1 COLGALT1 WNT9B RNF26
AL137078.1 ENSG00000264187 RFFL STX6 UBXN1 XRCC6 CCDC91 HECTD1 AC008115.3 CD101-AS1 ZNF565 PIP5K1C PTOV1 CASTOR2 NDUFAF1 ATP23 INHA FAM20C SERPINA6 NAT10 JUN DNAAF3 UBE2E1 STAT6 RAB14
ENSG00000279988 PHF3 RFC5 ADAMTS6 SREBF1 EIF1AX OGFOD2 APCDD1L SPSB1 CSAD AC100830.2 MIR4757 EMC1-AS1 MTHFR ENSG00000266959 MCUB STX2 SPIN4 SMAD3-AS1 ATG7 SLC26A2 REXO1 ZEB2-AS1 CCDC28A-AS1 MRM3
LUC7L3 TST TFB2M RTF2 SLC25A45 KDM4C ZNF620 VPS41 IL13RA1 KLC4 ENSG00000237054 SAC3D1 ENSG00000261717 ZNF300 FAM234B LONP1 GOLGB1 CSRNP1 CUTC RALGDS WDR74 HCG20 OSER1 CCDC167 POLR1HASP
NDUFS8 THBS3-AS1 MPZL3 FCHO1 NCAPG2 PYGO2 PARL SDCCAG8 DHCR7 ZNF850-DT CLUL1 MAP3K11 SCAPER ARTN NUP133 TJP1 KCTD10 TAF1D ENSG00000259316 PCBP1-AS1 ENSG00000274823 ZNF559 ATP6V1H USP40 MRPL9
AC245100.6 SYNPO2L-AS1 ENSG00000237118 MRPL19 WRNIP1 EFTUD2 EIF2S2 DNAJC28 SEPTIN6 LARP1 TCTA PLPBP UBC CACTIN KLRC2 MBNL1 WWC2-AS1 PDCD6IP ABCA17P INO80E AC015936.2 RBM23 RALY HMGXB3 UROD
CPB2-AS1 CTNNAL1 BIK PSME3 RTN2 C16orf95 BCDIN3D-AS1 EPOP MYG1 RPS6P21 ENSG00000279368 IFT74 DPH1 GPCPD1 RNPEP DDX39B-AS1 RBM27-POU4F3 TRMT44 MRPL34 TBCEL LIG1 TTC32 ENSG00000234690 NOP9 RSPRY1
ENSG00000260352 ENSG00000234350 AC114956.1 CCDC68 RPL29 SEPTIN7-DT NUP42 RNPS1 PPP1R2 TOMM20 SLC19A2 ENSG00000236617 BZW1 ENSG00000280265 TMEM69 XPO6 CIC IP6K2 C1orf159 RNF220 AOPEP XRRA1 C8G INTS1 INTS9
DEPTOR RBM3 SANBR JUNB ATG4B CHIC2 AANAT ZNF174 ENSG00000227110 AKTIP NCOA6 ENSG00000232595 CHD1 CFAP68 MAN1B1 CBX2 CFAP99 PLEKHA8 ACOT7 RBM28 C3AR1 AFG2A MRPL13 COQ8B YIF1B
INO80 AF111167.1 HMGN1P32 WDFY3 NDOR1 LOC105371129 IFT38 DNAAF5 ENSG00000251026 FOXP4 GUK1 ENSG00000233703 PPT2-EGFL8 FPGT TMEM132D-AS1 HMGCR COMMD2 CLN8 EHBP1 BLTP1 RPAP3 HDAC4-AS1 IRF2BPL AC107884.2 KRI1
BAZ2A SPATA4 ZC3H4 COA6 MRPS15 LOC105379327 ENSG00000234509 RPL23AP21 DDAH2 NHSL3 B3GAT3 H2AC7 SMNDC1 LOC101928525 NATD1 PRKRA TSKU-AS1 RPS6KA5 MS4A18 XRCC2 WDR20 CCL26 AL031710.2 HOMER1 ENSG00000275294
VMP1 ENSG00000279601 RNA5SP240 ENSG00000228404 CPEB2-DT UBL7-DT LZTFL1 KRTCAP2 COMMD3 ZKSCAN5 AIFM1 SREBF2 ENSG00000278013 FBXO25 MAP4K5 KCNQ2 PTGES2 ANXA2R-AS1 SNHG8 ENSG00000196295 PRDX2 TMEM259 CP MRPL50 ENSG00000240524
RPS17P6 MIA3 UQCR10 ZNF576 SNRPB2 PTMA NOP56 NUMA1 TRGV9 SCIN PIGK KNL1 MSX1 RBIS ENSG00000260669 FAM86C1P TRIM24 RWDD1 RBM39 RHOQ ENSG00000166272 RPL13A ALKBH5 ZBTB25 TADA3
AC010595.1 EGLN3 CLCN7 NR1H2 ANG S100PBP PROS1 ENSG00000259984 ZMAT2 ACP6 ENSG00000260657 KBTBD11-OT1 MIR4466 ABCF1 NTHL1 PLK1 DDX21 SLC22A11 MRPS33 MTMR3 GMFG PAK4 SRSF7 IGLV6-57 TFAP2A
ENSG00000267278 CMC1 HNF1A DCTN2 MLXIPL TUBA1A ZNF350 ENSG00000224505 TCAIM FOSL2 TGFB2 RNF187 NDUFB1 RPUSD4 FRYL FEM1B ELK3 ENSG00000272994 SNORD13 ZBTB5 CDK7 H1-10 ATF2 CABIN1 DYNLRB2
KATNB1 RAP2C-AS1 SSBP2 ADSS2 HAP1 RN7SL774P SCNN1A GLRX2 CAMKK2 POU6F2 GTF2H1 TMEM222 TNFAIP3 FAM133B FRMD6 SRCAP ENSG00000273331 PCSK4 TESMIN PLD1 SRRM2 RPGR DAB1 SMIM14 AC113331.1
C21orf58 EIF2S1 ENSG00000141858 CHCT1 CTBP2 AL392086.1 ENSG00000259595 SLC29A1 ATR POLK ENSG00000258728 PRADC1 STMN3 ENSG00000256164 FRG1 RPL7L1 ENSG00000261071 FAM227A RPL35 PSMD5 NOL4L ENSG00000272663 ENSG00000272617 FADS2 CDT1
NOL11 EXOSC6 KLF6 EXOSC4 ENSG00000228015 STAG3 SF3B1 RECQL PDIA3 LOC93429 UQCC4 ZNF394 SUPT7L ITPRIPL2 MAGOH-DT FZD4-DT ADPRHL1 MYNN STX16 AC006058.3 DGCR8 MYL5 HBA1 MORN5 NSD3
SF3A2 TSPOAP1-AS1 SMARCA2 EEF1A1P23 USP20 NDUFB5 TMEM191C CYP51A1-AS1 SLC71A2 CDK19 CBLB MIGA1 AL662884.1 PLEKHH3 UTP14A PCNT ZNF251 TMC8 NAGPA ENSG00000232756 SAT1-DT STAG2 TRPM4 TRAPPC2L AC134772.1
CFAP69 UQCRB-AS1 POLR2L SNORD26 EPC2 MRPL54 BTC HSPBP1 TXLNA NUP88 NUDT18 GRIK1 NIP7 GTF2IP12 LINC00898 NEURL1 SNAP29 TRIP12 MRPL51 CCDC186 ENSG00000253582 ZFAND3 CNNM3 AC009831.1 ZNF674
RFC1 HLX AC114776.1 E2F4 RNASEK-C17orf49 LINC00958 NKAP RPL9 PARP12 TMX2 TCFL5 ENSG00000262099 AC068205.2 HNRNPF ENSG00000224647 SPAG9 IMP3 ENSG00000244167 WDR83OS MFF TRAK2 ENSG00000139323 TDG MPLKIP MFSD8
PATL1 KICS2 UBL3 THAP6 AC084018.1 ZNF592 PPHLN1 PATZ1 TOMM40 LRRC41 EWSR1 ANKS4B MCOLN1 ENSG00000182621 EIF2B1 ENSG00000257065 ZNF572 CDC37 APOBEC3C MED6 IFT172 RLIM CYTOR ENSG00000232412 PMAIP1
LAMTOR4 ZZZ3 ENSG00000213888 SETD5 QTGAL IRAG1-AS1 ZNHIT3 UCHL3 GID4 PIH1D2 AC074212.1 CEMP1 MIR17HG RGL2 ADAT2 ZFPM1 SPART IFNAR1 AIDA ELOVL6 SH2B1 STYXL1 PITRM1 KAT6A TSR2
HARS2 GPLD1 UTP18 GLS2 PGS1 ENSG00000268510 MGRN1 MED22 PABPN1 CEP164 ENSG00000255641 NT5C3A ENSG00000237298 PLEKHJ1 DCTN6-DT SPTA1 FGA RETREG2 LINC00886 TCF4 POR DIXDC1 AL162258.2 FUS NAPA
RCHY1 AURKAIP1 LYN AC008738.1 MRPS31P5 STOML2 ENSG00000258924 PXMP4 RAP1GDS1 C17orf75 COL6A3 TMEM273 DOK4 DHDDS GCHFR RPS6KB1 P4HB DROSHA LINC00910 PIK3IP1 ENSG00000281162 RPS18 AMBRA1 RPGRIP1 CBR3-AS1
GLB1L SLC25A16 SAMSN1 SUGP1 CENPU QTRT2 NR2C2 RPP14 DAP3 PCAT19 ANKRD17-DT ENSG00000271779 AC073957.1 AC008760.2 LDLR RABGAP1 CHRNA5 MKRN1 SCMH1 RAP2A MICOS10 UBAC2-AS1 PLK3 RECQL5 AKAP7
SACK1A ENSG00000267321 PPM1N RAPGEF3 ADPGK ENSG00000228782 LTA4H SERGEF SEPSECS ENSG00000234352 LOC124901355 ABCA1 ZNF548 HERPUD1 NOL12 H2BC15 KHDRBS3 SNAI1 EPS15L1 GBA1 TTC41P CDK5 DNASE2 RPL26 SPRED1
ARHGAP11B-DT ENSG00000279653 ELK4 H2BC14 SLC35E1 VPS50 PDXDC2P RNU6-1309P RACGAP1 BLTP2 ELF1 POLR3K VCF1 LAMTOR2 PLXND1 RNVU1-2 FKBP15 RPS19 SLC27A5 CFAP74 ATP5PF LMF2 SHKBP1 AL392046.1 SP1
LIMS1 CAST SEC31A SPINT2 FZR1 EEF1AKMT3 SMG1 H4C11 EGFL7 C5orf15 LIG3 ACTMAP MYCBP AC008750.5 ENSG00000280151 SKIC3 DCPH1 EPB41L1 RPL18P4 EMC1 ZNF444 EI24 ZNF219 PNRC1-DT CLASP2
PIGU HEY2 EFCAB7 ZNF417 ACP5 EMC7 KATNBL1 ZNF277 COG8 VTRNA1-2 POLE3 TKFC MEX3B NIPAL3 PNPT1 TARS2 NSFL1C SQSTM1 CKS1B MIR3672 RFESD FAM229B CIT ENSG00000243024 ARHGAP24
MIR4727 WRAP53 ADNP PANK1 ENSG00000276784 SUSD3 ZNF695 NAF1 FGF22 ZNF709 ATP6V1F ENSG00000235944 APOL2 ENSG00000214439 GNAS PPP1R12B KSR1 ENSG00000227775 NUP188 NRSN2 AC022364.1 ZBED6 PPWD1 MYDGF CYP4F12
FUBP3 CEACAM19 HID1 ENSG00000283590 RPL5 ENSG00000233695 SNORA48 TAB3 ENSG00000260778 RAB7A HDHD2 WEE1 ESRP2 ENSG00000273537 STXBP2 ATG2A VPS72 SMG8 ENSG00000255819 FGF11 ALG8 ENSG00000259709 CHMP4A OBSL1 SNX8
CIMIP5 NUP107 PPP2R3B TATDN3 PIGL STAU1 GLOD5 UBE2Q2P1 ZSCAN12 MARCHF2 ENSG00000259164 KAT2B SBDSP1 MROH8 LINC02734 SLC24A1 E2F1 RACK1 ENSG00000254233 GSTO1 MAGEA12 ARRDC3-AS1 AC008572.1 KIFC1 YKT6
ZNF652-AS1 SHROOM1 EMC2 KYAT3 ST7-AS1 ZNF821 HCP5 GET4 ENSG00000280403 ZNF266 SF3B5 GATAD2A LOC127814295 NARS1 MXD3 ENSG00000283549 RUBCN RNPC3 ENSG00000270711 BAZ1A-AS1 ENSG00000283138 ENSG00000279584 SLC30A6-DT DPP8 TAOK2
ATP2B1 ZNF554 ATXN7L1 MVB12B LINC01275 AFF4-DT ENSG00000277444 CCDC13-AS1 ACOT9 ATG10 TSC22D1 SUFU AC137590.2 INF2 PITX1-AS1 UBE2Q1 ASPHD2 NRAS MAST4 CDCA2 KTN1 ENSG00000259799 LINC01276 AC245052.1 RB1CC1
LARS2 DEPP1 HELQ COL10A1 JARID2 ENSG00000250678 MVP PBRM1 LRP10 TM6SF1 PEX13 GOLIM4 DPP9 ENSG00000250938 TOR1AIP1 ENSG00000272677 ENSG00000272556 CA8 BNIP3L AC008735.2 GALT POLA2 MIR148B FAM120B GANC
CPSF2 MVK MTMR9 LINC00200 NCAPD2 CAND1 CENPN AC015849.2 MSRB1 ZNF787 LINC00853 PRMT5 PRKAR1A CDC14A PIGN LINC02983 TANK ENSG00000283143 PRMT3 RPS4Y1 CNOT6L ENSG00000274934 SLC31A1 UBN1 SNCG
RALGPS1 IL6ST NSUN4 URI1 ENSG00000257526 PPP1R13L ENSG00000100101 ENSG00000223791 VPS26C ENSG00000235189 GFI1B POLR3B AC022509.4 AP2B1 UCP2 FANCL FRAT2 ENSG00000249572 ENSG00000223508 UBALD1 RNF6 VAMP7 GGCX ADGRG3 TGFBI
FAXDC2 SGK3 ZNF331 NFYC MLH1 CWC27 TMEM127 LOC107985433 ENSG00000116957 ALG3 COQ4 TBC1D23 LINC00240 PLCXD1 TAS2R2 AC010327.5 IL17RD PHOX2A RBM42 ZNF668 IMPA2 ZEB1-AS1 DKKL1 ADAT3 NFKB2
BTG1 ENSG00000256861 GNB5 AC022400.4 HIBCH PRDM10 ACOX2 STK31 UQCRC2 GAPVD1 ENSG00000258469 ATP11B HYOU1 PTTG1IP LPIN2 ENSG00000226912 PVT1 CHD9NB SART1 GGA2 DNAAF9 LINC02432 AHNAK2 FAM124B ENSG00000257921
AL031600.2 MIR4530 NUCB1 ENSG00000261553 COPS5 MCUR1 TTC34 NAB1 TBP APOL1 IRF2BP2 SUGCT TSC22D2 POLR3A COQ7-DT TBCC CXXC1 ENSG00000224614 SMAD6 ENSG00000272921 AHI1-DT KPNA2 ARHGEF3 TNFRSF8 PLIN2
ENSG00000282988 TRMT10C FSIP1 SLC38A5 GPHRA TPM3 CNBP UPP2 TMCC3 KAT2A AHSG TUBA1B MRPS2 TSPEAR-AS1 ZNF622 ENSG00000272869 NKAPP1 AC078850.2 MRFAP1 CD300A AC093503.1 APPL2 PQBP1 MIR425 HRH1
CD69 PRKN CPEB2 SPATA2 ATP6V0D1-DT USP22 BANF1 ARSK ENSG00000265342 RBM27 FBXL14 ITFG2-AS1 UFSP1 AL356488.2 F7 PLEKHG2 TBC1D8 SLC35E4 ENSG00000250231 ARID1A DPH2 DCTN5 SMARCC2 PARD6A DAXX
PFKM UGT2B4 RNF43 AC114271.1 ZBTB41 APOLD1 TMEM260 CHFR AC004233.1 ENSG00000267750 NSMCE4A METTL15 LOC124904701 ENSG00000259066 OPTN DNAJC25-GNG10 GABPA ACOX3 SMC1A ACKR2 COL20A1 LINC02893 TMX2-CTNND1 SNORD48 SOCS5
PARN ENSG00000267858 PELI1 ENSG00000257953 CUEDC2 TCHP CDCA5 ZKSCAN1 PTPN6 TARS1 EBF4 CNOT1 DOCK11 HISLA WWP2 AC005625.1 ANKRD39 DORIP1 NOP53 FBXW2 SERINC4 ENSG00000259692 METTL13 C12orf43 MED19
MAZ ZBTB3 GFM2 ENSG00000257052 HMGCS1 CENPM KLHDC4 EIF2AK4 KIF15 ZNF585A MOCS3 USP16 BRIP1 RPPH1 STPG1 ERLEC1 ENSG00000260565 CD274 UBA1 BRSK1 PDGFB RNA5SP21 RPL21P92 IER2 NCOA4
NOC4L CARS1 PSMA7 AC116021.1 P2RX7 INTS5 SLC43A3 GPRASP3 NMRAL1 SFR1 SEMA4B RPL22L1 SLC22A4 NR0B2 ASF1B AP001267.1 TUBE1 FAM110A TWF2-DT LRRC59 NFATC3 SCUBE1-AS1 WDR4 GALM DIDO1
SUPV3L1 ZFYVE1 GLUL MRPL27 MFF-DT ISG15 LMBR1 CHRNE PPP1R14B RCL1 CSTB SCARNA2 PIERCE2 CEP128 GPR156 ATM AL627171.1 HPCAL1 AC004839.2 MECOM LOC100420066 TMEM160 EIF3D CEP95 RAD51AP1
AJ003147.1 RUVBL2 PARP6 OSER1-DT ENSG00000268173 ATP6V0CP3 SCN1A CALM3 KAT6B ISY1-RAB43 ENSG00000228903 FAM234A LOC124904917 TMEM123 ZNF600 TRIM46 INPP5D BLZF1 SNHG10 FBXO28 TDP1 ATF6 ENSG00000254067 CAGE1 RND2
AL359711.2 DLC1 CUL2 CDHR3 STK35 ENSG00000259784 USP3 AC106028.2 DMPK UBAC2 SEC14L2 CT45A10 ZNF514 FOCAD-AS1 IRS2 HNRNPC EXOC8 SAP30BP DHX34 MAPK1 MDN1 ELL ORC1 LINC02577 LOC107986277
IARS1 FMC1 STXBP5-AS1 TAF9 AL137802.2 ANXA2R TRIP4 TIGD1 SLC1A5 RPL13 STX1A AXL AL589990.1 TPRKB ENSG00000283208 MNT SAE1 CHURC1-FNTB SRPK1 RNF126 ZNF335 CTNND1 CDADC1 ZNF250 AAMP
CYBA NUP54 ING3 ENSG00000244286 CCND3 MTX1 IFT20 PHLDA1 VPS4A FRG1-DT ALOXE3 POT1 MARF1 EXOC3L4 IQGAP2 CENPC ERI3 QPCTL AC002511.1 TVP23B NR4A3 ERCC1 ATF6B TCP11L2 ZBTB9
GOLM2 AL357033.3 ENSG00000257155 AC021188.1 ENSG00000260572 STX18-AS1 IGF2BP3 PIPOX NLRP6 OAT RIGI EIF4G1 TBC1D25 SIVA1 ECHDC2 GPSM3 SYS1-DBNDD2 LTBP3 ENSG00000260007 ADGRG7 TPRA1 SAP30-DT HYCC2 CDKN2AIP EIF2B5
ERVE-5 BOD1L1 ZNF311 EIF3E TMEM272 ENSG00000253695 ENSG00000270347 ELAVL1 ENSG00000235354 TBC1D15 TZMP1 AKAP9 MYCBP2 CDC16 PSME2P3 MUC16 ST3GAL5 TIGD6 MALSU1 ATP2B4 PSTK SNRPA TIMM13 RSF1 ENSG00000245958
USP21 TEDC1 UNC13D ENSG00000236352 PYGL YARS1 BMF P2RY1 IL34 EIF3M PRPSAP2 ZNF221 SNW1 SLC16A1 AC068051.1 XRCC1 C14orf93 KCTD5 AP001267.2 ATOSA CYTH2 NF1 CMAHP DHX9 ATP1B3
CDV3 TYMS IKBKB-DT HDGFL2 RPAIN VWA3A LOC124900193 AC090607.5 ACTR3 POLR1F ENSG00000256407 LCNL1 AC008443.4 AL353708.3 AC104187.1 TBX1 ENSG00000233825 ADRM1 SPATA17 IPO11 IKBKB KIF22 MUS81 ENSG00000223635 ACTR2
TMEM183A DPF1 ARL6IP6 MBD4 ENSG00000274874 MIR3181 ZNF101 POLR2J2-UPK3BL1 CNDP2 DLGAP5 IRAG2 CAPS2 UBAP2 AL161937.1 ENSG00000260235 GARS1 CCNG2 LIN37 AC137630.3 CREB5 IPCEF1 GLUD1P3 GNAI2 AC009812.1 PTRH2
FCHSD2 BAZ1B STRIP1 ENSG00000257221 KIZ PILRA RPS20P17 GRIPAP1 ENSG00000250644 RTKN ZNF254 IDS ENSG00000234928 LINC01436 A2M LRP3 MIR320A HILPDA-AS1 PNN-AS1 RPA3 NLGN2 ZNF844 TTC28-AS1 SCNN1B FGFR1
DHTKD1 ZC3H3 TOM1L2 MBD5 NR6A1 AMMECR1 ARHGDIG ZFPL1 PMPCB CROCCP2 ENSG00000231170 SLC6A9 DMKN RAD17 RPS26 TAF8 TBCB FYTTD1 ENSG00000242242 ATF7 HECTD4 SKP1 UBL7 MIR3681HG MACIR
SCRN3 RANGAP1 KCTD3 AL121944.1 PPM1L EIF6 BLTP3B-DT CNST ODF1 AL049780.2 UBE2F-SCLY ENSG00000269145 GRIK4 MTCH2 ANKHD1-EIF4EBP3 AC078929.1 GRWD1 PIK3R4 SNHG17 OSTC AC053503.5 HSPE1-MOB4 DNAJB2 MCM2 ENSG00000224988
ARPC4 ENSG00000226964 CALCOCO2 PHYHIP CEACAM7 PRKACA LTV1 ATG13 AZGP1P2 AKAP1 PTCD3 ETV5 ENSG00000258325 AC015574.1 MARCHF6-DT FICD IRF2 CSF3R ZNF501 AAGAB SLC27A1 BCL3 PSMC2 POLR2J4 DNA2
DEMA1 ENSG00000200084 SOS1 ENSG00000120709 PFDN4 MIR3188 EPCAM SPART-AS1 SFI1 ADGRL1-AS1 TM2D1 STK10 GDF11 ECH1 ST6GAL1 CTU2 RBFA LHPP KRABD3 PPME1 NFIA CELA2A COQ2 GRIK5 POLR2H
PIM2 PTCD2 DRC3 CHLSN MYL12-AS1 TCEA1 THAP5 NDUFB3 SLC3A2 SKIC2 MAFK ENSG00000273340 TASOR2 MRPS30 SLC25A51 NFE2L2 USP11 TRMT10A AC132872.1 HELB STX18 CEP250 KHSRP LRFN3 IFT122
C9orf72 DPEP2 FDFT1 BCAN-AS2 ENSG00000196741 MYT1 HTATIP2 ENSG00000277108 MIR4659B GYS1 CDK4 TPP1 TMEM120B CDC45 NME1-NME2 PAFAH2 KLF2 UBE2Z TTC3 PPT1 CHID1 ENSG00000259132 EIF1 DUSP22 DHRS3
LOC100652967 APOC1 AC024610.2 CNIH1 THAP4 ENSG00000231304 NIPSNAP3A SLC6A4 ARMC7 CHPT1 GSPT1 BSCL2 AC008897.2 ANKRD36B DDX17 BEX2 CCDC163 FLNC RBX1 H2BC26 AL355472.2 CHD6 NAMPT ITGB8 MEAK7
PDE4C MNS1 MRPS21 DDX49 FAM187A OTUD1 DNAJC19 ATP6V0E1 ENSG00000232725 PBXIP1 PRKD2 CCT6B MDK RICTOR TRAPPC6A STX1B RIF1 TCP1 SNRNP27 ENSG00000229143 ZNHIT2 FAM169A ARHGEF7 DYRK2 NPW
THOC6 OXR1 PIGF HDAC8 DHX35 SCAP PARP3 CXCL8 RUNDC3A ENSG00000274086 PRPF38A TESK2 CDK11A MIDN MYL11 RBM8A ARHGAP42 TRAJ28 RPL21P96 C1orf35 LMO4 AHI1 MAP7D1 PNRC1 PPT2
LEF1-AS1 BPNT1 FAM117A GPATCH11 HIGD2B DIS3 CARHSP1 SSTR5 ENSG00000261348 TPBG STING1 ZNHIT6 OMA1 AC073389.1 JPX LCK ENSG00000233547 ZNF649 TMEM87A HSDL1 LINC01270 THOC5 KLK10 PACC1 RHEB
RPL31 BBX CDK12 C19orf47 ANKRD36 ANKRD40 HSPE1 TP53BP1 HNRNPH2 LINC01376 RAB21 TIMM23 ENSG00000159216 ITGB1-DT CNNM2 TMEM59 LRRC37A5P RLIG1 ENSG00000270299 BX284668.6 CKMT2-AS1 RNF139-DT AP001437.1 AL160408.2 ENSG00000205534
ODAD4 PPRC1 ENSG00000273297 DXO ENSG00000227946 RAB11A GPRC5D-AS1 LACTB2-AS1 MRRF ENSG00000225850 UBE2H ADAP2 SPATS2L MIR638 LAMB2 SENP1 SEC11A MRE11 TSEN34 TRIM69 C10orf95-AS1 ENSG00000228801 CARF LY9 MIR4441
GPBP1L1 PSMD14 ITGB3BP NUTM1 EIF2S3 TBCK ENSG00000223797 SPRED2 RTTN ENSG00000225650 ZNF217 LAS1L ARHGDIA SPACA9 ARB2A LINC03064 ENSG00000237436 POLQ ENSG00000282827 CPA6 ENSG00000249590 KLHDC10 TNPO2 CFAP298-TCP10L AC010735.2
TNNT3 CSTF3-DT CYTH1 TSN ATP13A1 AL008635.1 GPRC5C FMC1-LUC7L2 PC HIF1A CHURC1 LRRC27 RRP1 RAF1 LIMD1 GIGYF2 SMC3 RTBDN HERC5 RBBP5 CPSF1 MRPS23 STRADB MACROD1 MAGOHB
GPD2 ELAPOR1 ELOVL1 KCNIP2-AS1 MTIF2 ZNF623 ICAM5 MIR4733 NDUFAF6 ENSG00000280035 LINC01572 ENSG00000280671 TPP2 OTUB1 ARPC4-TTLL3 PEX19 GDF5 RABGEF1 YPEL3-DT MICALL2 NSUN2 ELAPOR2 MIATNB SRP54 JPH4
CEP57L1 GLOD4 CWC25 SENP2 STX4 AKR1A1 ZNF341-AS1 EDRF1-DT ENSG00000164053 RPL35AP17 REXO5 AL627230.4 CALR3 FHL1P1 ENSG00000256950 MRPL11 FCF1P4 PCNX4-DT DYNLT4 TUBD1 UFD1 ZFAND2B SLC35C1 LIMS2 DCP1A
SEMA4D SPRTN RABEP2 BBIP1 ENSG00000271002 FADS3 MYH9 CDK5RAP1 ATAD2 MAPK6-DT ALG10 ARMH4 GTPBP3 HMOX2 ENSG00000272250 KLKP1 CD46P1 SNORA13 EIF3K ENSG00000273571 STAR ANKDD1B SLC25A25 AC109322.1 PPARG
MT-CO3 CIDECP1 TTC31 SUPT16H PNO1 GTF3C3 ENSG00000273155 SOX2-OT BRMS1 ATPSCKMT SHLD2P1 TLE3 ENSG00000234193 CCDC30 ITPR1-DT AC012615.1 SLC38A2 SH3D19 CRADD YTHDF1 PUS10 UBE3C ENSG00000248227 PICALM GGT1
GPR160 DOLK LSM14A PHLPP1 ENSG00000239332 SRD5A3-AS1 FAM178B NIPAL1 ZSWIM4 NME7 BUB1B PTPRH NDUFB7 DNAJC14 CUL3 ENSG00000280426 ENSG00000231770 DDX51 ENSG00000237945 MRPL24 AMBP GALE ENO2 SAMMSON ZNF674-AS1
AC068473.5 ANAPC15 ZNF41 ACSM3 UNC79 AC104791.1 XIST SSR4P1 WFDC3 CHRDL2 TEX13A AC239799.1 THAP2 ENSG00000279744 TXNL4B WARS1 ENSG00000236035 AC002310.2 HERPUD2 MIR7-3 GPR108 GIPR TPRG1L ENSG00000277602 CTNNA2
ILF3 PNKD LAPTM4A SS18 UIMC1 PPP1R35 TPD52 ARHGAP25 ELP3 FDXACB1 BLTP3B MED26 VTA1 SIRT2 DBP SYVN1 TSG101 RPL35A TRIM41 ENSG00000267265 UQCRFS1-DT XXYLT1 ATG5 FAAP100 SNORD55
DCUN1D5 ARRDC2 FLJ13224 MASTL ITGB1 SCAF11 MCEE ENSG00000255508 EPS8L2 MFAP1 SLC35G1 RAB5B ENSG00000004866 NOP16 TIMM10B POLRMT LIPT1 STARD6 ENSG00000279069 TTLL4 SLC67A1 ENSG00000237978 CASP8AP2 AC069213.1 MIEF1
AFMID NOTCH4 STUB1-DT ZMAT5 GNAI3 AC005332.4 WDR83 ALG10B GUSBP11 BTN2A2 ZNF175 AL513165.1 TBKBP1 ZNF736 GPKOW ACAD10 ENSG00000277460 LINC00896 PRPF18 BAX PCBP2 GOLT1B ZNF396 ANKHD1 INTU
VPS4B FAHD1 VMA12 MRPL55 CDON ZCCHC4 AL359878.1 BAG4 ENSG00000232104 NBR1 PNPLA7 RPRD1A NDE1 UBA52 TSFM NPIPB2 GTF2H3 DUSP1 NOL3 PDXDC1 RNASEH2B MIR7845 ANAPC4 FIRRE FXR1
LYAR SLC60A2 DNAJC16 SNORD27 GSTP1 MON1B AC027031.2 BCCIP SELENOH MUC12-AS1 TCF3 LAMP1 GUSB MAGED1 PSIP1 LTBP1 EIF2B3 YJU2 NUCKS1 ULK3 ZNF484 GEMIN6 ATF7IP CNIH3 MTFR2
ATP8A1 ENSG00000279901 SLC25A42 COX16 ZFAND6 ENSG00000257800 SLC25A29 CEP126 CDKL3 PIAS4 PAFAH1B3 DOHH INTS14 DNAJC25 MTHFD1L EARS2 ENSG00000223804 TOP3A NDUFS2 LRP6 MORC2 SPAG4 ATL1 PTBP1 NUB1
VPS39 LINC02772 SCAMP3 GPATCH4 PWWP3A PLTP UBE3D SGO1 DCTN4 GPN1 CEP68 GYPC TAF4B INAVA AP001267.4 ERLIN2 SRI HSPA8 ACKR1 PRRT1 SLC35A5 PHF12 SBF2 SH3GL1 AGBL4-AS1
ENSG00000214189 VPS26B AC012313.9 TATDN1 AC016257.1 MBOAT1 HMGN2 PER1 TLE5 AP001412.1 TXNRD1 ARRDC4 PSMC1 MCM8 RCC1 MLST8 G2E3 ENSG00000181222 MIR4638 KLHL28 PRKRIP1 ENSG00000230124 AC135279.4 ENSG00000201533 RRM2B
NUBPL PSMB4 ZNF507 MCRS1 ACADSB XNDC1N ENSG00000270136 SLC2A1-DT UTP11 AC079305.1 POMT2 SLC22A23 LOC124907878 ENSG00000259080 FIBP PLS1 FASTKD1 AC242426.3 ENSG00000246250 MIR5694 ZMIZ2 SLC39A11 ENSG00000235084 MZF1 GAR1
AL139288.1 LOC102723834 C6orf89 ZNF428 MUL1 AC008443.3 KLHL20 GKAP1 EDF1 LMAN1L TMEM219 AC011466.1 CYCS CCNH UBOX5 MIR4435-2HG BICRAL ZNF227 VAMP3 PCBD2 ENSG00000226212 TEX2 SLC35B1 LINC02404 AL161729.1
LINC00652 MAGIX PI4KA ACP1 H2AC8 AMDHD2 ENSG00000256128 WNK2 LOC107984948 RN7SL824P AP002358.1 NOD2 FBXW5 NECAP2 ENSG00000282870 SNHG1 LINC03100 ENTPD5 DNTTIP1 AC103591.3 ERVFRD-1 LINC01293 ISLR2 MRPL39 HBE1
DCUN1D3 ANKZF1 PRR3 ENSG00000248161 AC018761.3 RPL32P3 PPP1R3E MRPS27 MAD2L1BP AC068025.1 ENSG00000130703 DCK SLC25A12 MAU2 CYLD ZNF140 LYZ NIPBL TMEM106B THEM4 TLE2 LINC01980 ENSG00000274259 POLR3D AL023803.3
DACT3-AS1 SHLD3 ZNF510 LRR1 DDX52 SPRING1 H2AC21 FZD9 TTC23 MSL1 MSL2 C8orf44 TIGD2 FAM76A SEPTIN11 ENSG00000228144 NAXE GCLC VPS37C IPO4 ENSG00000213204 SAMTOR SETD4 GTF2H4 LCP2
ENSG00000279259 DTYMK ENSG00000255121 SPAG5 LRP4-AS1 ALDH6A1 CBFB MCRIP2 ENSG00000261002 EXPH5 TIMM8B ZNF768 SCN7A LIPH SNRPC GLIPR1L2 NDUFAF3 ENSG00000267140 HMGN4 FASTK USP34 SMPD4BP NDUFV3 CLN6 CCDC121
RNF182 LOC100288637 PHKA2 MFSD1 ERI2 ACSL6 LTAP1 GINS3 ARID1B ICMT-DT TSHZ1 FAR2P2 ADCK5 ENSG00000266929 TBC1D22A AC025048.1 AC093249.2 ENSG00000260233 CMBL ISCA1 FASTKD4 LOC105371712 TMEM30A-DT YJU2B PLPP6
ARAP1 TTF1 ENSG00000239969 TMEM168 DNAJC30 CALR ZFAND2A VARS2 TRUB1 UCKL1 RNASE11 CPSF6 IL37 ZC3H6 COMMD4 LSM5 ENSG00000255921 MINCR LINC01278 ADAM15 TNFAIP1 LIPE SCARNA16 ITPR1 SMIM14-DT
EBLN3P GABBR1 RAD1 PINX1 ANKRA2 ABCA3 ZDHHC2 NUP50 ANKMY2 CFAP96 SLC25A14 SLC2A1 MIR4766 DNAJC2 DNAJB9 TBX18 DLEU2 BATF2 PTCD1 WIPI1 PAX8 ZBTB35 AL512604.3 ZNF280A CYP46A1
COX7A2 F8 AL358933.1 PCED1B ECE2 ENSG00000279583 ASB1 ETV1 SMAD4 RMDN3 TAF6 MAT2A NOB1 CASTOR3P ENSG00000279698 FGL1 SCYL3 RPGRIP1L ENSG00000264538 CTDSPL2 EIF1B ENSG00000229666 ENSG00000267990 LANCL2 FKBP14
SMG1P1 PTPN1 KHDC4 ENKUR SNTB1-AS2 IFT52 AL138995.1 SALL2 MIPEP ENSG00000251445 WTAP LOC124904795 MPDU1-AS1 TSNAX-DISC1 BAG6 DOP1B RPS2 CA11 LIAS SYF2 RIC8A YPEL3 GTSE1-DT ALG1L1P PIK3C2A
HIBADH TOMM22 FBXO36 LOC105372710 HMGB2 POLR2C CFAP263 ARAP3 IDI1 AC087388.1 PLPP5 SMYD3 SUDS3 EEF1D MRPL30 TTLL9 SEC16A PARK7 MMUT TSC22D4 PTRH1 CASP9 AP2M1 ZNF274 FRG1HP
EFHB KANK1 FZD4 LMNB1-DT ZNF598 ENSG00000254732 EBNA1BP2 PRDM11 FBXL9P ITGB2 ENSG00000261094 PA2G4 CSAG4 NUP62 SLC50A1 ENSG00000253771 WDR5
